Organism: Danio rerio
Source: Gene Ontology annotations
Aspect: biological process
Evidence codes: IMP mutant phenotype

Genes annotated directly (1):
- mstnb (myostatin b): acts upstream of or within, IMP PMID:29196619

GO term: negative regulation of cardiac muscle myoblast proliferation
Any process that stops, prevents, or reduces the frequency, rate or extent of cardiac muscle myoblast proliferation.
Identifier: GO:0110023
Parent terms: is a regulation of cardiac muscle myoblast proliferation; is a negative regulation of myoblast proliferation
Regulates: negatively regulates cardiac muscle myoblast proliferation
